# telencephalon cell migration

Organism: Xenopus tropicalis
Source: Gene Ontology annotations
Aspect: biological process
Evidence codes: ISS sequence or structural similarity

The orderly movement of a cell from one site to another at least one of which is located in the telencephalon.

Genes annotated directly (1):
- foxb1 (forkhead box B1): acts upstream of or within, ISS

Identifier: GO:0022029
Parent terms: is a forebrain cell migration; part of telencephalon development
